Gene list: Nonorganic psychosis
Species: Homo sapiens
Database: Enrichr library DisGeNET
Set type: genes associated with a disease
Resource: https://www.disgenet.org

Genes (219):
KCNH2, FTL, SEPHS1, GCH1, C20orf181, PRCP, CRHR1, SLC20A2, NQO2, GNB1L, LINC02210-CRHR1, LBX1, TET1, HTR5A, TYR, GPR52, SMC2, NOTCH2, NHS, CYP2B6, GABRG2, WAS, ARHGEF7, CD34, NTF3,
DGCR8, NPAS1, FGFR3, GHR, STS, GRM2, SP8, SNCA, DRD4, SAT1, IL10, FOS, NRGN, CARTPT, TDO2, DNMT1, GRIK4, SOD2, TOMM40, OPRD1, SPAST, NDEL1, CHRNA7, PPP1R1B, PITRM1,
ERVW-1, DRP2, ESR1, SHOX2, SLC6A3, DAOA-AS1, SHANK1, ERBB4, RGS4, TRPM2, ARTN, PBRM1, IGF1R, PDGFRB, BMAL1, CPLANE1, CSNK1E, SEMA6A, RPS6KA3, RAPGEF5, ITIH3, GABRG3, DRD1, PLA2G6, MTG1,
NR3C1, SP1, HTR2C, SLC52A1, MTNR1B, PRKCA, HDAC2, PAFAH1B1, ST3GAL1, GAD1, NTS, GNA12, HTR2A, PICK1, GABRA1, DCAF7, SLC6A4, ST6GALNAC1, CD40, RELN, CNR1, PTPRC, ABCB1, NF2, GADD45B,
CHPT1, GSTP1, SLC39A3, TBX4, SOSTDC1, CGAS, TARDBP, DTNBP1, PRNP, APOE, NRG1, OXT, B3GAT1, MGAT1, CLINT1, IL6, TBX1, DISC1, ME2, NPY1R, NFKB1, CACNA1C, MED12, RBM12, TENM4,
TGFB1, MAOA, CALR, DRD3, SAFB, OLIG2, DAOA, SRCIN1, FAAH, TSPO, ALG9, BMP1, FKBP5, SERPINA3, SP3, DAO, TCF4, KIDINS220, PDE10A, NPL, WWC1, SLC1A1, PPP3CC, MTHFR, AHI1,
KCNH6, APOBEC3C, CYP27B1, VDR, RARB, PCDH11Y, LEP, OPRM1, MAPT, SGSM3, AKT1, SMS, GRIN2B, BAG1, SEPTIN2, PDSS1, DRD2, THOP1, SLC6A9, NPAS3, HLA-E, ANK3, NR1I2, UROD, PCNT,
PGPEP1, MEF2A, PLG, COMT, GRN, MIR137, FZD3, GRIN2A, NPY, ASCC1, TGIF1, ZSCAN31, SP4, CHRFAM7A, NDE1, C9orf72, SLC22A3, FGFR2, F2RL1, HSPA9, CYP2D6, PAK3, PCDH11X, GSTT1, ZNF804A,
RTN4R, HLA-C, CDH17, HCG9, RTN3, APOBEC3A, DLX1, DNASE1L3, BDNF, PAK5, SELENBP1, DHDDS, GABRB2, GRM5, GRM3, LMOD2, SOBP, FGF9, DPYSL2
